# CBS-3595

Organism: Homo sapiens
Source: Probes & Drugs

Targets (7):
- KCNH2 (potassium voltage-gated channel subfamily H member 2): cellular pActivity 4.54
- MAPK11 (mitogen-activated protein kinase 11): biochemical pActivity 5.64; cellular pActivity 5.96
- MAPK12 (mitogen-activated protein kinase 12): biochemical pActivity 5.64; cellular pActivity 5.96
- MAPK13 (mitogen-activated protein kinase 13): biochemical pActivity 5.64; cellular pActivity 5.96
- MAPK14 (mitogen-activated protein kinase 14): biochemical pActivity 5.64; cellular pActivity 5.96
- PDE4B (phosphodiesterase 4B): inhibitor; biochemical pActivity 5.72
- PDE4D (phosphodiesterase 4D): inhibitor; biochemical pActivity 6.1
